GO term: polyprenol reductase activity
Species: Aspergillus nidulans FGSC A4
Database: Gene Ontology annotations
Description: Catalysis of the reaction: NADP + a ditrans,polycis-dolichol = NADPH + H+ + a di-trans, poly-cis-polyprenol.
Identifier: GO:0102389
Parent terms: is a oxidoreductase activity, acting on the CH-CH group of donors, NAD or NADP as acceptor
Aspect: molecular function
Evidence codes: IEA electronic annotation

Genes annotated directly (1):
- ANIA_04071 (putative 3-oxo-5-alpha-steroid 4-dehydrogenase): enables, IEA
